Compound: ROLIPRAM
Species: Homo sapiens
Database: DGIdb

Targets (6):
- ADRB2 (adrenoceptor beta 2): DTC
- PDE4A (phosphodiesterase 4A): inhibitor; ChEMBL, GuideToPharmacology, TTD
- PDE4B (phosphodiesterase 4B): inhibitor; ChEMBL, GuideToPharmacology, TTD
- PDE4C (phosphodiesterase 4C): inhibitor; ChEMBL, GuideToPharmacology
- PDE4D (phosphodiesterase 4D): inhibitor; ChEMBL, GuideToPharmacology, TTD
- PDE5A (phosphodiesterase 5A): TTD
